Gene set: HIF1A and PPARG in cardiac hypertropthy
Species: Homo sapiens
Database: Harmonizome dataset WikiPathways Pathways 2024
Link: https://www.wikipathways.org/pathways/WP2456.html
Set type: pathway
Association: protein-pathway associations from curated pathways
Measurement: association by literature curation

Genes (9):
- CD36 (CD36 molecule (CD36 blood group))
- GAPDH (glyceraldehyde-3-phosphate dehydrogenase)
- GPAT3 (glycerol-3-phosphate acyltransferase 3)
- GPD1 (glycerol-3-phosphate dehydrogenase 1)
- HIF1A (hypoxia inducible factor 1 subunit alpha)
- LDHA (lactate dehydrogenase A)
- PPARG (peroxisome proliferator activated receptor gamma)
- SLC2A1 (solute carrier family 2 member 1)
- TPI1 (triosephosphate isomerase 1)
